# PD-173952

Organism: Homo sapiens
Source: Probes & Drugs

Targets (9):
- PDGFRB (platelet derived growth factor receptor beta): inhibitor; biochemical pActivity 6.2
- SLC2A1 (solute carrier family 2 member 1): biochemical pActivity 5.27
- SRC (SRC proto-oncogene, non-receptor tyrosine kinase): inhibitor; biochemical pActivity 8.09
- PKMYT1 (protein kinase, membrane associated tyrosine/threonine 1): biochemical pActivity 8.09; cellular pActivity 8.13
- LMGT2: biochemical pActivity 5.26
- PDGFRA (platelet derived growth factor receptor alpha): biochemical pActivity 6.2
- FGFR1 (fibroblast growth factor receptor 1): inhibitor; biochemical pActivity 7.0
- LCK (LCK proto-oncogene, Src family tyrosine kinase): inhibitor
- HT1: biochemical pActivity 5.35
